Disease: combined oxidative phosphorylation deficiency 34
Species: Caenorhabditis elegans
Database: Alliance of Genome Resources disease annotations
Description: A combined oxidative phosphorylation deficiency typically characterized by congenital sensorineural deafness, increased serum lactate, and hepatic and renal dysfunction that has material basis in homozygous or compound heterozygous mutation in the MRPS7 gene on chromosome 17q25.1.
Identifier: DOID:0111497
Synonyms: COXPD34; MRPS7-related condition; syndromic sensorineural deafness due to combined oxidative phosphorylation defect; syndromic sensorineural deafness due to COXPD; syndromic sensorineural hearing loss due to COXPD
Parent terms: is a autosomal recessive disease; is a combined oxidative phosphorylation deficiency
Evidence codes: IEA electronic annotation

Associated genes (1):
- mrps-7 (Small ribosomal subunit protein uS7m): implicated via orthology, IEA based on MRPS7 (Hsa)
